Set: Renal Fibrosis
Species: Homo sapiens
Database: Harmonizome dataset DisGeNET Gene-Disease Associations
Link: https://www.disgenet.org/browser/0/1/0/C0151650
Set type: disease
Association: gene-disease associations curated from genetic association studies
Measurement: genetic association by data aggregation from genome-wide association and other genetic association studies

Genes (507):
ABCB1, ABL1, ACE, ACE2, ACKR2, ACLY, ACTB, ACTN4, ADAM10, ADM, ADM2, AGER, AGT, AGTR1, AHSA1, AIMP2, AKT1, AKT2, ALB, ALDH2, ALOX5, ANGPT1, ANGPT2, ANGPTL2, ANPEP,
APCS, APEX1, APLN, APPL1, APRT, AQP1, AQP2, AQP4, AR, AREG, ARRB1, ARRB2, ATG5, ATM, ATN1, ATP5F1B, AZGP1, B2M, BCL2, BCL3, BECN1, BGN, BMI1, BMP6, BMP7,
BRD4, BSG, C1QA, C1QTNF6, C1R, C3, C5, C5AR1, C5AR2, CABIN1, CALB1, CALR, CAPG, CARD9, CASP3, CASR, CAT, CBS, CCL2, CCL3, CCN2, CCN3, CCN4, CCR1, CD226,
CD36, CD40, CD46, CDAN1, CDH1, CDH9, CDK5, CEBPB, CFTR, CHI3L1, CLCN5, CLU, CNBP, CNR1, CNR2, COL11A2, COL4A3, COMMD3-BMI1, CREB3L4, CRK, CRMP1, CRYGC, CSK, CSNK2A2, CST3,
CTF1, CTH, CTNNB1, CTSS, CUL3, CXCL12, CXCL16, CXCR4, CYBB, CYGB, CYP3A5, DAPK2, DCN, DDAH1, DDIT3, DDR1, DECR1, DENR, DES, DKK3, DLX5, DNAH8, DNER, DNM1L, DNMT1,
DNMT3A, DOT1L, DPP4, DUSP1, DUSP4, ECE1, EDA, EDN1, EDNRA, EDNRB, EFS, EGF, EGFR, EGLN1, EGR1, EHMT1, EIF3A, EIF4EBP1, ELANE, ELN, ELP2, ENG, ENTPD1, EPAS1, EPO,
EPX, ERBB2, ERBB4, ETV5, EZH2, EZR, F2RL1, FAN1, FAT1, FDPS, FERMT2, FES, FFAR1, FGF10, FGF21, FGF23, FGFR2, FLT4, FN1, FOXC1, FOXD1, FOXO1, FOXO3, FOXP3, FUT8,
GABPA, GCG, GDF11, GDF15, GDNF, GJA1, GJB1, GLB1, GLI1, GLI2, GLI3, GLIPR2, GLIS2, GLP1R, GPBAR1, GPR84, GRAP2, GSTA3, HAS2, HAVCR1, HCK, HDAC2, HDAC4, HGF, HIF1A,
HIF1AN, HIPK2, HMGB1, HMGN1, HPGDS, HPSE, HSP90AA1, HSPB3, HSPD1, ICAM1, ICAM3, IFNG, IGF1, IL10, IL11, IL13, IL17A, IL18, IL18BP, IL22, IL33, IL4, IL4R, IL6, IL6ST,
IL9, ILK, ING4, INTU, INVS, IRF4, ITGA2, ITGA5, ITGAV, JAG1, JUNB, KAT2B, KAT5, KCNN4, KDR, KEAP1, KL, KLF15, KLF4, KRAS, LBP, LCN2, LEP, LEPR, LGALS1,
LGALS3, LIF, LOX, LOXL2, LPA, LRPAP1, LRPPRC, LTB4R, LTBR, LY96, MAD2L2, MAP1S, MAP2K7, MAPK1, MAPK14, MAPK3, MAPK8, MARCHF6, MBTPS1, MDM2, MET, MFAP1, MFHAS1, MFN2, MKS1,
MLKL, MMP1, MMP13, MMP2, MMP7, MMP9, MMRN1, MOB1A, MOB4, MPO, MRTFA, MSI1, MSN, MTOR, MUC1, MUTYH, MYOCD, MYSM1, NCF2, NDRG2, NFE2L2, NFKB1, NGF, NLRP3, NOTCH2,
NOX4, NOX5, NPHS2, NPR1, NQO1, NR1H4, NR3C2, NR4A1, NR5A2, NREP, NRK, NT5C1A, NT5E, NTRK1, OSM, PAQR3, PARN, PARP1, PAX2, PCSK1, PDCD6IP, PDE4A, PDGFRB, PDIA3, PDIK1L,
PGC, PHF14, PIK3CA, PIK3CB, PIK3CD, PIK3CG, PINK1, PKD2, PLA2G4A, PLAT, PLD4, PLEKHO1, PLG, POLDIP2, POLR3E, POSTN, PPARA, PPARG, PPARGC1A, PPID, PPIF, PPP2CA, PREP, PRKAA1, PRKAA2,
PRKCA, PRKN, PRMT1, PROM1, PTEN, PTGDR2, PTGDS, PTGES, PTGS2, PTH, PTHLH, PTPN6, PTPRC, PTX3, PXDN, PYCARD, RABGEF1, RAC1, RACK1, RAF1, RAG1, RAP1A, RAPGEF3, REN, RESP18,
RGCC, RGS2, RIPK3, RLN1, RLN2, RNASE3, RNF111, RNF19A, ROCK2, RPS6KA1, RTN1, RUNX1, S100A4, S100A8, S100A9, SCAI, SEMA6A, SEMA7A, SERPINE1, SERPINF1, SESN2, SETD2, SETD7, SFRP1, SFRP5,
SGMS1, SH2D1A, SIRT1, SIRT2, SIRT3, SIRT6, SKIL, SLC17A5, SLC27A2, SLC2A1, SLC5A2, SLC7A7, SLIT2, SMAD1, SMAD2, SMAD3, SMAD4, SMAD7, SMARCA1, SMN1, SMN2, SMOC2, SMURF1, SMURF2, SNAI1,
SOCS1, SOCS7, SOD2, SOX9, SPHK1, SPHK2, SPP1, SRF, STAT1, STAT3, STAT4, STAT6, STMN1, STX2, SYVN1, TAFAZZIN, TBX1, TCF3, TERF2IP, TET2, TFAM, TFRC, TGFB1, TGFB2, TGFB3,
TGFBI, TGFBR1, TGM2, THBS1, THG1L, TICAM1, TICAM2, TIMP1, TLR2, TLR4, TM7SF2, TMED7, TMED7-TICAM2, TMEM45A, TNC, TNF, TNFSF12, TNFSF12-TNFSF13, TP53, TRAM1, TRAP1, TRIM69, TRPC1, TRPC3, TRPC6,
TRPM2, TRPV4, TSC1, TSG101, TSPYL2, TTR, TWIST1, TWIST2, TXNIP, UBE2V1, UCP2, UMOD, UTRN, UTS2, UTS2R, VDR, VEGFA, VIM, VPS51, WNT1, WNT10A, WNT5A, WNT9A, WWTR1, XDH,
XPR1, YAP1, YBX1, YY1, ZEB1, ZEB2, ZGLP1
